ABarap(WBbt:0005903)
Caenorhabditis elegans, WormEnrichr library Anatomic Associations WormBase 2018

Set type: genes associated with an anatomical structure

Genes (17):
ceh-13, ceh-43, cnd-1, egl-18, elt-6, inx-3, mes-3, mrg-1, nhr-2, plp-1, ref-1, scc-1, sdz-33, sdz-36, sdz-4, sun-1, unc-40
